THIETHYLPERAZINE
Homo sapiens, DGIdb

Targets (11):
- HTR2A (5-hydroxytryptamine receptor 2A): TEND, TdgClinicalTrial
- CHRM4 (cholinergic receptor muscarinic 4): TEND, TdgClinicalTrial
- CHRM5 (cholinergic receptor muscarinic 5): TEND, TdgClinicalTrial
- HRH1 (histamine receptor H1): TEND, TdgClinicalTrial
- CHRM2 (cholinergic receptor muscarinic 2): TEND, TdgClinicalTrial
- DRD4 (dopamine receptor D4): TEND, TdgClinicalTrial
- DRD2 (dopamine receptor D2): TEND, TTD, TdgClinicalTrial
- DRD1 (dopamine receptor D1): TEND, TdgClinicalTrial
- HTR2C (5-hydroxytryptamine receptor 2C): TEND, TdgClinicalTrial
- CHRM3 (cholinergic receptor muscarinic 3): TEND, TdgClinicalTrial
- CHRM1 (cholinergic receptor muscarinic 1): TEND, TdgClinicalTrial
